Organism: Homo sapiens
Source: MSigDB 2026.2.Hs, GO biological process

Members (10):
- APOE (apolipoprotein E)
- ATP1A2 (ATPase Na+/K+ transporting subunit alpha 2)
- BLOC1S6 (biogenesis of lysosomal organelles complex 1 subunit 6)
- CRBN (cereblon)
- DLG4 (discs large MAGUK scaffold protein 4)
- DRD4 (dopamine receptor D4)
- LRRK2 (leucine rich repeat kinase 2)
- NLGN2 (neuroligin 2)
- PENK (proenkephalin)
- TUBA1A (tubulin alpha 1a)

Gene set: GOBP_LOCOMOTORY_EXPLORATION_BEHAVIOR
locomotory exploration behavior
Exact source: GO:0035641
